# Multiple cutaneous leiomyomas

Organism: Homo sapiens
Source: Human Phenotype Ontology gene annotations

The presence of multiple leiomyomas of the skin.

Genes with this phenotype in their diseases (1):
- FH (fumarate hydratase): hereditary leiomyomatosis and renal cell cancer (OMIM:150800, 16/21); Hereditary leiomyomatosis and renal cell cancer (ORPHA:523, very frequent)

Identifier: HP:0007437
Parent terms: is a Neoplasm of the skin
